# DLX6 (distal-less homeobox 6)

Organism: Homo sapiens
Source: ChEA3 tissue library, cervix
Content: genes co-expressed with the factor in samples of this tissue

Co-expressed genes (300):
AC013470.6, ADAM5, OR8B7P, LYPD4, RP11-349N19.2, TSPOAP1, HTATSF1P1, NEUROD1, RPL22P11, FKBP9P1, SRL, SLC26A4, LRRC4C, SLC18A1, RP5-928E24.4, AMER3, STRIP2, NKX3-1, PIGX, AC083899.1, RNF122, NIFKP4, AC008686.1, RND2, RP11-154D6.2,
SIX3, TMEM239, RP11-451G4.2, AC000367.1, PPIL6, RPS3AP46, RP4-569D19.5, FAM124A, MS4A10, GCM1, SERAC1, ITPRIPL1, ZNF286B, CD3G, KCNMB4, GPM6B, ENPP1, SLC25A48, ELAVL3, MYO3B, RSPH10B2, RP11-638L3.4, DNAJB5P1, CT45A8, CT45A9,
LIN52, RNF5P1, BCLAF1P2, OR2A2, KRT18P36, MYADML, RP11-788M5.3, ZNF683, HABP2, FOXJ1, ATP5MC2P4, HMGN1P16, RP1-203P18.1, GAPDHP68, CBX3P9, RPSAP6, PODNL1, HMGB3P24, SYCE1L, CACNA1D, SARDH, AC010886.2, TRIM67, IRX2, BTBD7P1,
RP11-350G24.2, PDILT, RP11-820K3.2, ZNF385D, RP11-1021N1.1, ZNF284, FAM234B, HEPACAM, ARHGAP44, AC091493.1, NOVA1, GPR35, RP11-475E11.9, CTD-2062F14.2, CLLU1, F8A2, MTX1LP, RP11-628J14.1, CELF5, GNRHR2P1, ADRB1, RHD, ZNF333, AC005086.2, ANKRD13D,
PAK5, OPRK1, LLNLF-187D8.1, HMGN1P14, RPL7AP66, AC004386.4, RPS2P45, PDE11A, FBXL17, USF1, PSG2, GRIA4, ZNF280B, TBR1, USP27X, GLRA1, ASPRV1, GLDN, FGD5P1, ZNF66, TEDDM1, IL12RB1, GNG3, RP5-994D16.11, CACNA1E,
RSRC1, SPATA4, CTD-2521M24.13, DOK2, MIR9-1HG, TPI1P1, PPARA, ZCWPW1, ZNF792, ICA1L, CDKL1, ABC13-48559800H2.1, KLHDC1, PPIAL4G, GDF5, ADAMTS18, DPP6, ZNF483, UBTFL11, DCLRE1C, ATP8A2, RAB12, ITGAD, RP11-325O24.5, ANKS4B,
RND1, GPR83, COMP, SLC22A2, AFMID, PAX5, SLC60A2P1, GPLD1, RP11-266L9.1, CT55, IPO8P1, NOVA2, KLK2, DAW1, FGF8, FIS1, MOGAT3, EMCN, EIF3EP2, SHANK1, NUDT4B, NUDT4P2, SHROOM1, RP1-34L19.1, KCNT1,
SLC41A2, IL1RAPL1, ZSWIM1, FAM76A, C9orf78, CNDP1, MED15P9, ABC7-42418200C9.1, GNPTAB, MEMO1, AC002310.17, CALHM1, ME2, RP11-354K4.1, FAM110D, KLK7, RP11-717K11.2, CACNA1A, RP11-24B13.2, CCDC170, LRRC27, KLHL30, LMO3, SRGAP2B, CPEB1,
RP11-362F19.2, RBFOX3, LRRC37A, HNF1B, MSX1, ZNF688, POU2F3, CNR2, SHOX, PPIE, SYCP3, CTD-2165H16.3, RP11-29H23.5, ZNF610, BTN3A2, CEBPZOS, MS4A4E, CTD-3105H18.18, CELF4, BAG4, DAPL1, RIPPLY3, MIGA1, TCEANC, PMF1-BGLAP,
CCL26, LRRC19, GBP1P1, DOK7, RP11-483G21.3, SLC35F1, U2AF1L4, AC074141.3, FOXB1, SLITRK4, SCN2B, CDH7, FILIP1, SCRG1, STK31, BROX, RSPH10B, KB-1980E6.2, GFAP, CRPPA, RP11-288C17.1, FAM149A, ODAD3, SCUBE1, RP11-44M6.3,
POPDC2, PRR15L, CCNDBP1, KLF15, ASGR1, RIMKLBP1, KBTBD7, MUC17, ZNF285, GSDMA, SH3GL3, DPF3, MKRN9P, ZSCAN4, AICDA, METTL16, MIX23, RDH5, GON4L, GJD2, SLC35G5, SLC15A1, PER2, KLHL34, CDH4,
DCAKD, AC006509.7, SGSM1, RP11-345J4.3, PCDHGB6, SLC36A3, WBP2NL, CTC1, ZBTB20, FOXP2, CDC20B, C16orf54, SUMO4, EMX2, SFI1, PPM1N, CCNC, SLC4A1, SPMIP5, VRK3, ZC2HC1C, ELAPOR1, CTNNA2, TNNC1, STAG2
